Gene set: PMC4172779 F3
Species: Homo sapiens
Database: Enrichr library PFOCR Pathways 2023
Study: PMC4172779
Set type: genes read from a pathway figure of a published paper
Resource: https://pfocr.wikipathways.org/

Genes (14):
- SOST (sclerostin)
- LRP5 (LDL receptor related protein 5)
- SIAH1 (siah E3 ubiquitin protein ligase 1)
- ROCK2 (Rho associated coiled-coil containing protein kinase 2)
- APC (APC regulator of Wnt signaling pathway)
- SMAD4 (SMAD family member 4)
- CER1 (cerberus 1, DAN family BMP antagonist)
- SKP1 (S-phase kinase associated protein 1)
- NLK (nemo like kinase)
- LRP6 (LDL receptor related protein 6)
- STOM (stomatin)
- BAMBI (BMP and activin membrane bound inhibitor)
- SMAD3 (SMAD family member 3)
- WIF1 (Wnt inhibitory factor 1)
